Organism: Sus scrofa
Source: miEAA, miRBase Seed family mature

microRNAs (1):
ssc-miR-183

microRNA set: AUGGCAC
